Gene set: MP_ABNORMAL_SMALL_INTESTINAL_VILLUS_MORPHOLOGY
Species: Mus musculus
Database: MSigDB 2026.2.Mm, Mammalian Phenotype Ontology
Description: any structural anomaly of the tiny hair-like projections that protrude from the inside of the small intestine that contain blood vessels that capture digested nutrients that are absorbed through the intestinal wall; the villi increase the absorptive surface area of the small intestine by approximately 30-fold
Exact source: MP:0008108

Members (57):
Arhgap17, Stx2, Klf5, Crb3, Ush1c, Pdgfc, Slc22a4, Myc, Nkx2-3, Angpt2, Epcam, Igf2bp1, Slc6a4, Rc3h1, Sav1, Ehbp1l1, Ppargc1a, Tns3, Wasf1, Lama5, Ep300, Ezr, Mex3a, Cftr, Myo5b,
Ten1, Cx3cr1, Thra, Camsap3, Runx1t1, Usp22, Cldn15, Gata6os, E2f4, Tcf7l2, Plet1, Ehf, Enpp7, Foxl1, Pdgfa, Brca1, Tgfb3, Man2c1, Pls1, Mcm2, Lipa, Pot1a, Tdp2, Bcl2, Ap1m2,
Tgfb2, Igsf3, Lpo, Rab8a, Hr, Slc24a3, Myo1a
